SOX11 (SRY-box transcription factor 11)
Homo sapiens, ChEA3 tissue library, urinary

Content: genes co-expressed with the factor in samples of this tissue

Co-expressed genes (300):
SRSF12, TUBB2B, NASP, SMARCE1, STMN1, MEX3A, PNN, TGIF2, HDAC2, TAF7, BRSK1, MARCKSL1, ID4, PHF10, USP11, CADM1, IGF2BP2, HMGN1, MTF2, ST8SIA2, LYPD1, MACROH2A2, BCL7A, RBBP7, TCAF1,
HNRNPA0, HNRNPDL, AKIRIN1, SMARCD1, BRD2, NAP1L1, SOX4, TDG, CBX1, CRIPTOP7, CHN1, HNRNPA2B1, MAGED4B, SEPTIN6, TTF1, WTAP, RNF122, HNRNPA3, KRTAP19-5, SRSF3, RTF1, GDF11, SKA2, CCDC8, CEP57,
COL2A1, EFNB3, SMC3, CCNB1IP1, RCN2, SINHCAF, SPSB4, HNRNPR, ARGLU1, HNRNPH3, BRD3, C11orf58, MIS12, CDO1, MDK, EIF1AX, BEX1, UPF3B, CCDC112, ZNF286A, MEX3B, WASF1, EIF3M, KHDRBS1, BEX4,
LUC7L3, PPIL4, SHC2, NHLH2, KLHL23, PNMA8A, RPL5, ILF3, BRD8, NACA, COL9A1, RBPJ, EIF3F, RBM22, CDK16, HSF2, MOV10, IGDCC3, CNTNAP2, H1-10, PMAIP1, RP11-382A20.3, RBBP6, PTMA, DMRT3,
TMSB15A, ATXN7L3B, UNC5C, PSIP1, GOLGA2P7, COL26A1, RPL23, ENO1P2, DCAF7, DLG3, CACHD1, IQCB1, GPBP1, YTHDF2, RAB34, PAIP1, DDX46, RCOR2, SHISA2, MFAP2, ZNF663P, SSB, C6orf118, HNRNPM, SH2D7,
SUMO2, DBN1, MYEF2, USP42, BLMH, NSA2, RPS27P25, ATAT1, SH3GL3, ZCCHC3, CBX3, IP6K2, C20orf96, TEAD2, CSTF3, SSBP3, AUTS2, SRRM1, BEX2, UBE2I, TAF11, CTBP2, EZH2, MSI1, DNAJC18,
HNRNPD, CES5AP1, BTF3, CDC7, CTC-359D24.3, HMGN2, PABPN1, AKAP8L, RPS8, UBE2E3, HSPA1A, RPL14, WDR48, RP11-486O13.5, FGD1, GPX7, LIG1, FYN, KDM2B, IL17RD, VN1R1, SMARCA4, LRCH2, HMGCS1, UBTD2,
UNK, COLGALT2, MSH6, NEO1, SEC63, SRSF11, RPL6, ARID3A, TIMELESS, CHST10, HOXD10, PM20D2, NONO, RBP1, DENND5B, H3-3A, WASF3, SOBP, PBX2, EXOSC9, ING3, LRRIQ1, ARL5B, SMC1A, SNRPA1,
GPR173, RPL18, RBM8A, HOXD11, PTOV1, FGF23, BEX3, RPL19, WT1, SAFB, H2BW2, RPL15, LIM2, NREP, VANGL2, EYA1, DNMT3A, XRCC6P1, TEKT3, C1orf52, NR2F1, CCAR1, NCAM1, SMARCB1, COL13A1,
ROR2, KIF3A, CBX2, CDH20, SELENOV, COIL, CCDC77, PRPF38B, SAMD11, METAP2, APBA2, LIMD2, RBM17, TMEM237, CCNJ, SUGP2, SMARCC1, COPG2, KIF1A, SLC32A1, RSL1D1, FKBP3, RPL9, PRPF40A, NDN,
BMP7, ZNF423, EVL, WBP11, ZNF280B, CEP95, CGGBP1, PIANP, EMID1, RP11-213G2.3, HMGXB4, B4GALNT4, HOMER2, KCNN1, TMEFF1, CENPV, FUS, SMARCD3, PNISR, KLHL14, RPL11, DDX39B, NGDN, NGRN, EMILIN3,
RCC2, DYNLT2, COMMD2, ZMYM3, DNAAF2, TMSB15B, PRPF38A, SLIT1, SMO, GLI3, HMGB1, ZNF300, TMEM98, TCERG1, RRP7BP, CAVIN4, SCML2, CDK5RAP2, RBM4, BAZ1B, CRACD, FBN3, AKAP17A, CWC27, HOXC4
